Disease: congenital amegakaryocytic thrombocytopenia 1
Species: Homo sapiens
Database: Alliance of Genome Resources disease annotations
Description: A congenital amegakaryocytic thrombocytopenia that is characterized by onset of thrombocytopenia and megakaryocytopenia in infancy or early childhood that has material basis in autosomal homozygous or compound heterozygous mutation in the myeloproliferative leukemia virus oncogene on chromosome 1p34.
Identifier: DOID:0061005
Synonyms: CAMT1
Parent terms: is a congenital amegakaryocytic thrombocytopenia
Evidence codes: IAGP association of genotype and phenotype

Associated genes (1):
- MPL (MPL proto-oncogene, thrombopoietin receptor): implicated, IAGP
